# BL1707 (PHB2)

Organism: Homo sapiens
Source: Harmonizome dataset NURSA Protein Complexes
Set type: protein complex
Association: protein-protein complex associations by identification of protein in complex recovered using IP-MS
Measurement: protein complex by immuno-precipitation followed by mass spectrometry

Genes (297):
ACTB ACTC1 ACTG1 ACTG2 ACTN4 ADNP ALYREF ANLN ANXA2 API5 ARFGAP3 ARHGEF2 ARHGEF26 ATG3 ATP6V1D BAG6 C12orf57 CALML5 CAPZB CBX3 CCT2 CCT3 CCT4 CCT6A CCT7
CDC42EP4 CDK9 CDKN2AIP CEP170 CHMP2A CKAP5 CLASP1 CLASP2 CLTC CNN2 CNOT1 CNOT10 CNOT2 CNOT3 CNOT6L CNOT7 CNOT9 COIL COPZ1 CSNK1E CTNND1 DCD DDB1 DDIT4 DDX17
DDX21 DDX3X DDX3Y DDX46 DDX5 DDX52 DIAPH3 DMAP1 DNM2 DNTTIP1 DSG1 DSP EDC4 EEF1A1 EEF1A2 EIF2S1 EIF3K EIF4A2 EIF4G1 ELAVL1 ELF1 ELF2 ELF4 EML3 ENO1
EPRS1 ETS2 FIP1L1 FLNA GAPDH GAPVD1 GATAD2A GATAD2B GIGYF2 GRB10 GTF2B GTF2I GTF2IRD2B GTF3C5 GTPBP1 GTPBP2 H2AC8 H2BC10 HCFC1 HDAC1 HNRNPA1 HNRNPAB HNRNPK HNRNPM HNRNPR
HNRNPU HSD17B4 HSP90AA1 HSPA1B HSPA1L HSPA2 HSPA5 HSPA6 HSPA8 HSPA9 HSPB1 HSPD1 INF2 INTS1 IRS2 IRX4 JUP KANSL3 KHDRBS1 KIF20A KIF22 KIF23 KIF2C KIFC1 KPNB1
LAS1L LDLRAP1 LGALS7 LIMCH1 LMNA LMO7 LOC100128429 LRRC40 MAGED2 MAP2K7 MATR3 MCRS1 MED1 MED23 MED29 MED4 MED8 MLH1 MSH6 MTA1 MTA2 MYO1C NAT10 NDRG1 NEFM
NELFA NELFCD NFATC2IP NHP2 NOL6 NOLC1 NOP9 NPM1 NSF NTPCR NUCLEOLIN NUGGC NUMA1 NUP107 NUP133 NUP153 NXF1 PAGR1 PARP1 PATL1 PAXIP1 PCBP1 PCBP2 PCMTD2 PCYT1B
PDS5A PDXDC1 PFKP PHF8 PHGDH PIAS1 PIAS2 PICALM PKP3 PLOD1 PLOD3 PMS2 PNO1 POF1B POLDIP3 POLR1G PRC1 PRDX6 PSME3 PSMG1 PTBP1 PUF60 PUM1 QKI RAB33B
RACGAP1 RAD50 RANGAP1 RASAL2 RAVER1 RBBP4 RBM39 RBM4 RBMXL1 RBP7 RCOR1 RFC1 RFC2 RFC3 RFC4 RFC5 RFX5 RFXAP RIF1 RIN1 RPL10A RPL11 RPL13 RPL13A RPL19
RPL21 RPL23A RPL6 RPL7 RPL8 RPLP0 RPLP2 RPRD2 RPS13 RPS27A RPS4X RPS7 RRM2 RRN3 RUVBL1 RUVBL2 RXRB S100A9 SCAF4 SCAF8 SCRIB SCYL2 SEPTIN2 SEPTIN7 SEPTIN9
SF3B3 SFPQ SLC30A9 SLTM SMARCB1 SMARCC2 SMC3 SNAPC4 SNRPD3 SP1 SRP14 SRP68 SUB1 SYDE1 SYMPK TADA1 TAF10 TAF4B TAF5L TAF9 TANC1 TARDBP TEPSIN TMPO TOP1
TOP2A TOP2B TRIP13 TTF2 TTK TUBA1B TUBA1C TUBA3E TUBB TUBB2A TUBB4B TUBB6 TUBGCP2 U2SURP UBAP2L UCKL1 VIM WDR5 WEE1 XRCC6 YEATS2 ZNF687
